negative regulation of cell fate determination
Mus musculus, Gene Ontology annotations

Any process that stops, prevents or reduces the frequency, rate or extent of cell fate determination.

Identifier: GO:1905934
Synonyms: down regulation of cell fate determination; down-regulation of cell fate determination; downregulation of cell fate determination
Parent terms: is a negative regulation of cell fate commitment; is a regulation of cell fate determination
Regulates: negatively regulates cell fate determination
Aspect: biological process
Evidence codes: IMP mutant phenotype

Genes annotated directly (1):
- Hes1 (hes family bHLH transcription factor 1): acts upstream of or within, IMP (negatively regulates cell fate determination) PMID:11425898
